Transcription factor: Suz12 (SUZ12 polycomb repressive complex 2 subunit) (part 4 of 5)
Species: Mus musculus
Database: TFLink, small- and large-scale evidence

Targets, continued:
Ugt1a5, Hgfac, Thumpd1, Sf3a2, Ubn1, Krtcap3, Serpinb1c, Agl, Sfr1, Mcf2l, Dchs2, Rhox13, Csnk1g3, Wasf2, Morc2a, Fbn2, Tagln3, Cdkal1, Sspn, Mta1, Gcnt3, Ctdnep1, Ptpn23, Spats1, Mroh3,
Pla2r1, Socs5, Fgf8, Arpc5, Prdx5, Dqx1, Cr1l, Sertad4, Tfcp2, Tmed7, Grap2, Chst12, Plekha7, Sec14l2, Nemf, Rab6b, Ttl, Bpi, Insyn2a, Ikbke, Celsr2, Inhbc, Ubac2, Cyp46a1, Nfkbie,
Lep, Cd1d2, Anapc1, Or6z7, Ccdc181, Fah, Odr4, Igkv2-137, Slc10a6, Zfp36l1, Rnasek, Chd5, Pcx, Mc5r, Atp4a, Ascl4, Lpar5, Manea, Aanat, Pccb, Npr1, Gchfr, Fads2, Rps21, Prkcb,
Cd22, Omt2a, Jam3, Snx27, Cdin1, Cops3, Plek, Riiad1, Mroh2a, Uchl1, Cuedc2, Slc25a45, Tpd52l2, Tmem51, Rab26, Atp2b4, Adrm1, Pmf1, Ormdl3, Ube2ql1, Zbtb1, Dock4, Klc1, Gadd45a, Ddx46,
Myc, Cacng1, Catsper1, E2f1, Lsm14b, Runx1t1, Ap4b1, Zfp553, Tcp1, Dus1l, Wdr33, Nrl, Kpna6, Vsig10l, Yrdc, Avpr1b, Tnp1, Lalba, Rnd1, Spata7, Gpr180, Trp53rkb, Bloc1s6, Myl4, Gm17428,
Slc35f2, Cox14, Spocd1, Slc9a2, Ugt8a, Nup188, Arhgap18, Fgfr3, Arnt2, Ttn, Orai3, Sfrp1, Ndufs6, Fzd8, Lrrc78, Zfp36l2, Unc80, Trmt112, Pglyrp1, Ramp3, Klhl29, M6pr, Ppfia4, Gria1, Dctn5,
Cdk1, Fam3a, Nt5el, Dusp13, Smim14, Gpr149, Cpz, Nmb, Ifnl2, Sidt2, Nucb1, Gas2, Gdf15, Cop1, Rusc2, Kansl1l, Abcb6, Slc6a2, Setd7, Nrsn2, Lrrtm3, Slc38a10, Skil, Ceacam9, Ghitm,
Sobp, Abcg2, Cyp4f17, Mtfr2, Mlkl, Pofut2, Pon1, Baiap2, Rab27b, Chrm1, Pus1, Cul9, Cers3, Ror2, Irak4, Tph2, Lrrc59, Adprm, Dnajc18, Trappc13, Ppp4r1, Ociad2, Uba6, Tmem233, Faap20,
Phf11, Nudt8, Fbln5, Zcchc13, Bmp4, Ints13, Prodh, Mcm3, Srek1ip1, Syce1, Flad1, Dhx40, Noto, Eml4, Trip13, Cd48, Tmem198b, Phf21a, Zc3hc1, Zmym6, Pum1, Med1, Gm19426, Pex5, Otud7a,
Rep15, Hcn4, Klhdc7a, Gstm4, Cyp2s1, Zfp868, Pgp, Cdkn2aip, Stt3b, Esf1, Zbtb14, Arpp21, Cep85, Trim62, Pfkfb2, Vps37a, Gnpda1, Gpr65, Ralgds, Eef2kmt, Amacr, Pcdhb13, Inpp5j, Pdlim1, Gm10203,
Hoxc11, Cpne5, Ccdc201, Scamp5, Nuf2, Matk, Gm9949, 4930524J08Rik, Ppp2r3a, Plppr3, Sypl1, Chpf2, Or52n5, Bace1, Abcb10, Klhdc10, Atf7ip, Rab33a, Zfp493, Sh3gl3, Ctsl, Ptgir, Dip2a, Gm9945, Paqr7,
Zc3h18, Zfp106, Dpys, Slc22a3, Qars1, Fbxw4, Map9, Isl1, Mthfd2l, Nfia, Gimap1, Ildr2, Foxp4, Ugt1a6a, Serpine3, Eif1b, Ankrd6, Slc5a1, E2f6, Kctd1, Mical3, Zp3, Agtpbp1, Coxfa4, Tmem200b,
Kif3b, Tbc1d30, Muc2, Lrfn5, Slc41a1, Cntnap5c, H2-Q2, Or9s23, Pgap4, Pramel26, Zfp451, Rspo1, Zfp988, Slc43a3, Ly6k, Micu1, Erich6, Mroh7, Cyp2c23, Gm10684, Memo1, Ccl28, Ttc38, Atg3, Cd8a,
Zfp648, Hpn, Ndufv1, Ltb, Cct7, Boll, 1700056E22Rik, Ccdc102a, Fgr, Cbln3, A830005F24Rik, Tpgs1, Smn1, Snapc5, Ascl2, Borcs6, Clic1, Mrm3, Med12, Vmac, Dpep3, Gm9918, Wwc2, Tmem160, Cln6,
Topors, Saal1, Lrrk2, Ogdh, Agtrap, St6galnac4, Prkag2, Eda2r, Ccr6, Mnd1, Prkca, Tmsb15l, Cenpn, Osgep, Foxo6, Tubg1, Spop, Cdx4, Rps14, Cmklr2, Ciapin1, Prpf39, Pgrmc2, Taf9b, Slc34a2,
Mrgpre, Tdg, Ethe1, Alk, Ptar1, St8sia6, Pcdhb20, Mpc1, Tmco6, Snx12, Il7, Atp5mc3, Vkorc1, Nup107, Vps16, Eefsec, Tnfrsf9, Tubgcp2, Ttll9, Capzb, Sgcb, Pitx2, Tdrd12, Seh1l, Psmb9,
Abhd6, Sdk1, Foxl3, Rnf121, Gars1, Commd6, Scn10a, Cab39, Gjb4, Zc3h7b, Lama1, Fam219b, Abhd17b, Sncaip, Kcnk3, Nasp, Gsx2, Zfp609, Vcan, Polr2a, Lgi4, Cnmd, Scn4b, Mt-Cyb, Osbpl8,
Iws1, Nup58, Tbrg4, Stum, Micu3, Cryzl2, Rgs8, Or7c70, Trmt13, Fmn2, Itpka, Ube2l6, Rcor3, Ntn3, Hes5, Rrp7a, Sorcs3, Ndufaf2, Tmem116, Gm11116, Rab13, Eef1akmt3, Pfn3, Iqcj, Usp9x,
Nomo1, Galnt10, Rab15, Lrrc57, Ier3, Tslp, Ptges3, Mecom, Ptprm, F5, Rpusd1, Nova1, Padi4, Zfp933, 4930544L04Rik, Prss42, Hvcn1, Trim3, St3gal4, Dmwd, Efemp1, Cdc37, Cspg5, Stra6l, Aoc1l2,
Dhx57, Ppp6r3, Mthfr, Chp1, Mbnl3, Nr1h4, Chd6, Astn2, Apba2, Lat, Pals1, Dpm1, Fat4, Gm14137, Amotl1, Tmem209, Zdhhc16, Scamp4, Cyp8b1, Zfas1, Zbtb25, Sar1a, Sult2a4, Ankef1, Wnt4,
Gtf2i, Ppia, Zdhhc7, Ggt1, Pop7, Rrp36, Crtc2, Pias2, Isl2, Ttc28, S100a6, Crlf3, Trp53, Dr1, Hps1, Gsc2, Tmem106b, Tcf20, Lrp2, Cs, Dcaf11, Mcmdc2, Traf7, Angptl8, Rnpepl1,
Xab2, Tap1, Slc19a3, Rbpj, Gckr, Gm6133, Lrif1, Pnrc1, Arf6, Hcn1, Tyk2, Vti1b, Hsh2d, Akap8, Trir, Csrnp2, Aasdhppt, Mup5, Brinp3, Pigf, Mrpl30, Polr3d, Dnajc10, Aloxe3, Ube2c,
Spag16, Prkx, Brms1, Sema6c, Phactr1, Mis18bp1, Cacng7, Itpr2, Myo18a, Tert, Cckbr, Zbtb8b, Ms4a5, Cyp21a1, Ifngr2, Gna11, Rbm33, Copg1, Heyl, Ankra2, Spata31f3, Arg2, Styk1, Elf2, Mpig6b,
Aire, Msx3, Rem2, Man1a, Cmtr1, Tcaf1, Adam32, Cdc42bpa, Trip4, Phospho2, Ubqln5, Ppm1m, Reep2, Rad54b, Or1r1, Zfp704, Cad, Lbp, Pdcd10, Golga2, Rtn1, Trappc14, Lrrc1, Zbtb49, Lzts1,
Plscr1, Spag7, Hamp, Fam227a, Bbip1, Gpr143, Fbll1, Ssbp3, Fnbp1, Odf4, Zfp444, Gscdt, Usp38, Mtrr, Ascl5, Cfap44, Pold3, Ulbp1, Adamts3, Gys1, Stard7, Nr5a1, Duxf3, Crlf2, Larp1,
Ghsr, Tmx3, Hyi, Cd302, Tfap2b, Washc2, Themis, Mpzl1, Tigd3, Chrnd, Ttc9b, Sorbs2, Camsap1, Il21r, Trem1, Bdh2, Virma, Gm10392, Jak1, Ubr7, Gps1, Usp8, Ttpa, Mkln1, Pla2g2e,
D930048N14Rik, Sesn1, Surf2, Garem1, Scpep1, Ttll1, Spryd3, Cables2, Ipcef1, Ptpn3, Mdn1, Sowaha, Col5a1, Cd5, Gstm2, Cldn22, Gdi2, Pvr, Osbpl10, Yes1, Trf, Ankrd23, Mrap, Plaat3, Hirip3,
Mcoln3, Tada2b, Nat14, Sh3bgr, Prokr1, Nol10, Bcl9l, Alkal2, Podnl1, Extl1, Cpxm1, Leng1, Cemip, Fgf22, Otud3, Scnn1a, Tmem68, Aqr, Zfp992, Pnma8a, Rho, Ebpl, Zpbp, Ndufa1, Cyp27b1,
Dmxl2, Ccdc180, Slc9b1, Adam12, Decr1, Pou2af1, Gdf7, Bank1, Tmem26, Gcg, Gm5089, Irf7, Ralgps2, Vstm5, Rad9b, Igsf23, H2-M10.4, Hecw2, Slc23a3, Msra, Cetn1, Apba3, Vav2, Sprr5, Wiz,
Cebpzos, Gfap, Scara5, Psma1, Mesp2, Capn11, Dvl2, Ndufa8, Gm8281, Cript, Rasgrp1, Phospho1, Rit2, Lsm14a, Rassf10, Mak16, Zfp974, Lin28b, Bend6, Golga5, Emc10, Mrto4, Arhgef25, Mea1, Ppp1r37,
Pcna, Gm29609, Icam5, Tnfrsf13b, Rasgef1c, Bik, Slc16a13, Mtarc2, Fndc10, Ubiad1, Snrpb, Dcun1d2, Il12b, Pax3, Pafah1b1, P2rx5, Ptp4a3, Gltpd2, Pcdhb2, Mroh5, Zfp157, Fgf16, Chtf18, Pkn2, Nsmce2,
Tbc1d22a, Bmal1, Mfn2, Prss36, Pck2, Or4x6, Cip2a, Camk2n2, Btbd16, D330020A13Rik, Dennd5a, Pcdhb3, Lmcd1, Zfr2, Gabra5, Adk, Atp8b1, Col12a1, Gm10782, Washc5, Vsig8, Serpinf2, Ciita, Cryga, Slc17a6,
Fmr1, Mtln, Purg, Ccdc121rt2, Phyhipl, Ppp4r2, Prox1, Ddrgk1, Gfod2, Skor1, Tbxas1, Adora3, Rbm38, Hgsnat, Zfp110, Fam204a, Zbtb12, Def6, Neurod4, Pla2g10, Cbx6, Noazfp, Chrd, Trim34a, Adra2c,
Btg1, Npcd, Pacsin2, Rnmt, Cfl2, Pidd1, Cdh23, Kif5b, Timm10, Dennd10, Tbc1d10a, Hoxa9, Jrk, Sh3bp1, Fam111a, Col28a1, Pde10a, Sel1l, Xpot, Cdk5rap2, Nfkb1, Commd9, Dhx36, Chmp4c, Alad,
Mrpl11, Noxred1, Ext1, Lrfn3, Fbxl16, Slco1a7, Il9r, Wnt7b, Rhoa, Rnf14, Ahcyl1, Slc25a16, Cdk6, Ccdc85c, Brk1, Cep350, Smc6, Fbxo46, Gapt, Irf8, Procr, Lipt1, Lnx2, Hrh3, Pstpip1,
Isca1, Gtf2ird2, Gm29394, Cog7, Ltb4r1, Irf5, Rassf3, Hmx3, Rbm12b2, Il2rb, Slc12a9, Gm42791, Mfhas1, Ksr1, Cnih4, Ift57, Sdf2l1, Lpin2, Ddx6, Smarcd3, Ccdc190, Rsl24d1, Mif, Far2, Tbca,
Idnk, Selenbp2, Mex3b, Nol8, Entpd3, Sbspon, Hhatl, Mpdz, Prpf38b, Lrrc45, Donson, Rpf2, Klf14, Dnah17, Ubr3, P4ha3, Mfap1a, Ighg1, Hic2, Dstyk, Eef1a1, Bcl3, Col9a3, Gria2, Rps26,
Kiss1r, Gm3248, Ppp4r4, Fpgs, Arhgap33, Slc16a2, Sdr42e1, Cd4, Map2k5, Mucl3, Ap4e1, Ca6, Mrpl15, Efna4, Hpgds, Rab35, Ndufa9, Txndc16, Sart1, Zfp626, Gipc1, Chd1l, Tmprss2, Glipr1, Gm20604,
Naa35, Oip5, Miox, Dgat2, Dnajb1, Ccl1, Fbxl17, Shroom1, C1qc, Fancb, Ccdc8, Prelid3b, Ndn, Osbpl5, Gnmt, Msantd2, Gm37388, Gm28778, Kpna3, Ppp2r1b, Csf1, Thoc1, Cerk, Thoc2, Cacna1a,
Bloc1s2, Spata20, Smc5, Lix1, Rad23b, Rhebl1, Sult5a1, Arsj, Rassf2, Tspo, Rangap1, Rfk, Babam2, Cstf2, Akr1d1, Zfp3, Npy, H3c2, Ing3, Mypop, Folr1, Exosc3, 4930519P11Rik, Rnd2, Azin2,
Atp6v1f, Mphosph9, Chac2, Decr2, Spata6l, Atp5pd, Gm1587, Prokr2, Noxo1, Mcm4, Sh3bp5, Rnaset2b, Zfp426, Tut7, Tomm40l, Traip, H1f0, Sik3, Eme1, Gldn, Elp2, Bcan, Aars2, Taf1a, Pfas,
Picalm, Krt24, Fanci, Impa1, Dmac1, Atosa, Chp2, Zfp251, Cyp26b1, Rinl, Prdx2, Fam120c, 1700003F12Rik, Spmip9, Wbp4, Gm2974, Katnb1, Ccdc186, Gabarapl1, Ltk, Srp9, Serbp1, Gpr83, Kat2b, Fndc5,
Bhlhe23, 9530068E07Rik, Zic1, Cibar2, Eif1ax, Smc2, Thrsp, Slc5a5, Rab27a, Pcdhb8, Mief1, Aip, Arhgap20, Rbm43, Acads, Jag1, Fam110c, Parvb, Iqch, Megf8, Vdac2, Nipa2, Sec22b, Lysmd2, Ubc,
Itih5, Pgm2l1, Phf13, Gm2237, Ephb1, Sdr39u1, Rbm45, Sync, Zscan30, Myom3, Jakmip2, Tmt1a3, Abhd5, Cdk5r1, Pnlip, Tomm40, Tnni3, Adgrl4, H4c1, Gpr37l1, Il1rapl2, G6pc3, Spata2l, Marchf6, Apcdd1,
Duoxa1, Kcng1, Smim11, Flvcr1, Pon2, Wdr90, Rufy1, Fbln7, Rps8, Slfn8, Chchd10, Thap1, Fam199x, Zfp9, Cidea, Ankrd33b, Katnbl1, Sgip1, Fchsd2, Itsn1, Aig1, Cep83, Ptchd3, Pnliprp1, Calhm3,
Zcchc14, Cldn15, Ctsa, Mrpl45, Slc25a3, Anapc13, Gimap3, Polrmt, Mnx1, Bdkrb1, Tex50, Preb, Tollip, Susd4, Tgfbr1, Bard1, Maged1, Zfp91, Tmem190, Gemin5, Ppp2r5e, Btbd3, Igfbp6, Sema3e, Smtnl2,
Slc25a2, Mtfmt, Pkd1l3, Map1s, Coprs, Pld1, Cryzl1, Mid2, Anapc5, Rrp1, Ubxn6, Dsel, Dnajc1, Nap1l5, Slc46a3, Grid2, Syt14, Olig3, Ptpru, Tbc1d1, Vma21, Foxn4, Pold2, Irgc, Rcvrn,
Clk1, Prorp, Arrb1, Xkr4, Nyap1, Pgam5, Aif1, Zfp872, Grcc10, Ttc39c, Saa4, Dpm3, Rims2, Rreb1, Trp53inp1, Arid1b, Spatc1, Phkg2, Acsf3, Slc1a5, Serpine1, Pygo1, 4930408O17Rik, Add1, Ano10,
Gm21974, Zfp523, Acaa1b, Stk25, Cdc40, Or8g30, Egr3, Creg1, Golm2, Cc2d1b, Snx3, Lef1, Filip1, Prtn3, Etnk2, Meiosin, Dbf4, Nelfcd, Tor1aip2, Itga2b, Nsd3, Fbxo39, Gja5, Klhl11, Cyp39a1,
Cd151, Adamtsl4, Clcn4, Or11l3, Kars1, Cep112, Bod1l, Atp2c1, Ano2, Slc10a7, Hap1, Doc2g, Fam8a1, Lmo3, Catsperz, Gm20518, Nuak2, Glrx3, Ccdc200, Slc13a2, Ccdc167, Scamp2, Taf13, Map3k7cl, Cadm1,
Cox6b2, Kcnn1, Rbm18, Trim17, Trappc6a, Spmap2, Mapk13, Wsb2, Npffr1, Prmt5, Med24, Il1r2, Slc25a5, Galnt12, Erbb2, Nsun4, Npb, Trio, Cavin3, Mcidas, Tomm34, Atg4c, Uap1l1, Spag9, Ubtfl1,
Riok2, Zfp148, Scnm1, Dgcr6, Sh3tc1, Fkbp3, Heatr1, Tnfaip8l3, Ptdss1, Adam8, St6gal2, Nsun7, Zc3h8, S100a16, Tdrd9, Cnn3, Rnf38, Hsdl2, Bcam, Tmem52, Usp47, Slc35f1, Cutc, Aup1, Zfp219,
Lrrk1, Uri1, Rnase12, Hoxa4, Scn2a, Hoxb1, Asap2, Med21, Usp2, Gtf2h2, Insl3, Pex13, Mad2l1, Tyro3, Ctf1, Arrdc4, Smug1, Mn1, Slfn4, Scamp3, Zfp62, Lrrc3, Tacstd2, Foxf1, Lpin1,
Tmprss12, Bud13, Whamm, Map1lc3a, Gm21411, Rps9, Ifi35, Accsl, Btaf1, Gmps, Adamts1, C2cd5, Pacsin1, Ablim1, Mlst8, Sf3b4, Crhbp, Vgll1, Coch, Alyref, Nek7, Loxl4, Pik3cd, Nat8f1, Rnf20,
Eno1, Snrnp25, Akr1b10, Qrfp, Fbxl18, Gcn1, Rcn3, Slc5a4b, Rbms2, Trp53inp2, Serpinb6a, Eif2b5, Rpp30, Kcna6, Stau1, Sv2b, 6330409D20Rik, Mgat4e, Rpl10l, Dennd3, Tenm1, Pigu, Foxp1, Kcnk10, Zfp488,
Uqcc3, Fry, Zdhhc18, Fdx2, Taco1, Slco2a1, Txnip, Ackr2, Bclaf1, Vstm2l, Ctsw, Pigg, Mphosph8, Plce1, Tef, Prr18, Adgb, Jag2, Irgm2, Klhl40, Stac, Ephx1, Rpl24, Gabrg2, Actg1,
Zdhhc1, Klhdc2, Ptpra, Bst1, Cd70, Casp8, Cited1, Anxa11, C1ql3, Zbtb17, Onecut3, Ak1, Cldn12, Mfap3l, Slc25a12, Ints12, Vdr, Mtf1, Insig2, Mbtps2, Ywhaq, Gdpd5, Disp3, Cmc1, Chmp7,
Tmcc1, Tpsb2, Vamp5, Xirp2, Rilpl1, Prkcq, Emc8, Jade1, Sdc3, Wipf2, Baz1a, Cdsn, Czib, Cmah, Nrxn1, Map7d3, S100a3, Cd300ld, Tmem267, Cfap91, Zfp958, Hspa9, Nup50, Armcx1, Ptgs2,
Gm21981, Dhx37, Zfp296, Agbl3, Cd2, Dnajb8, Hmga1, Dleu7, Stxbp6, Retreg3, Tprg1l, Krt8, Zfp605, Kptn, Capn2, Rundc1, Dyrk1a, Ccdc136, Rab7, Gabrd, Txnrd1, Cgref1, Rnf213, Kras, Ppp1r36dn,
Nr2c1, Dnajc13, Tspan18, Sema3f, Hes3, Ankle1, Zfp27, Sass6, Mepce, Ppic, Fanca, Pno1, Fndc4, Rab11fip3, Slc35d2, Dhrs7, Mrtfa, Uso1, Odf2, Smim29, Sh3rf2, Prxl2b, Glg1, Pgs1, Fbxl14,
Aard, Ppp3r2, Rbm11, Zfp672, Zfyve28, Itga7, Tgs1, Psd4, Fam234a, Polb, Elovl5, Msrb1, Gal, Nubpl, Phtf2, Dusp18, Tm4sf1, Plpp4, Rtf1, Oaz3, Tfe3, Tex2, Or6s1, Nkx2-4, Alg13,
Fyb1, Mob2, Prdm16, Fgd1, Pdzd4, Lamp5, Vsig2, Zfp935, Cfap100, Ggt5, Alyref2, Rdh7, L2hgdh, Zfp263, Gprasp3, P4hb, Plekhg6, Dkk4, Myo1g, Myorg, Ankrd40cl, Nppa, Kdm5a, Arpc2, P2ry2,
Vapb, Vps13a, Mcts2, T, Fam50a, Ebi3, Ndufb11b, Gm28051, Garin5a, Mks1, Cetn3, Cdk13, Zmiz1, Insm1, Syt10, Smg9, Ddn, Nucks1, Camk2d, Sox30, Sppl2b, Mboat7, Ap3s1, Timm8a1, Mlycd,
Ubald1, Speer4e2, Zdhhc23, Fut4, Brsk2, Pfdn1, Slc18a1, Trrap, Spata33, Lrtm2, Cytip, Copz2, Zfp989, Pfkfb3, Pik3r1, Elk1, Nf1, Il17re, Bora, Slc37a3, Mrpl21, Stmn2, Castor1, Mapkapk5, Fhit,
Cfap184, Hcls1, Galns, Flcn, Tpcn1, Fbxo24, Zmat3, Clasp1, Zbtb3, Smim10l2a, Dok5, Kctd16, Apobec1, Ppp2ca, Chmp6, Rhbdl1, Coq4, Colec12, Rc3h2, Zc3h6, Atrip, Sufu, Hes6, Kcnip3, Tmem170,
Bnip2, Ptpn13, Lrrc46, Wipi1, Ecrg4, Asphd2, Mcm6, Akap8l, App, Ccdc7b, Mrpl36, Tspan12, Snorc, Lats2, Glce, Pafah1b3, Lig1, Necap2, Zfp960, Stk26, Tent5d, Fbxo47, Thsd7a, Elob, Tra2b,
Itga2, Smarca1, Bhlha9, Notch1, Or9s27, Klhdc9, Srsf9, Plin5, Abcc12, Gng3, Tmem106c, Igdcc4, Dpp8, Spata18, Gtf2h1, Lyset, Slc26a3, Gpc3, Or6c204, Pcolce2, Pkmyt1, Tspan13, Slc17a8, Zc3h15, Gm49948,
Rps27, Zfp384, Psmg3, Nr1h3, Atf3, Sharpin, Amigo1, Dctn3, Atxn7, Slx1b, Hsd17b1, C730034F03Rik, Casc3, Mrpl18, Usp19, Psme1, Nell2, Clta, Gripap1, Serinc2, Slc35a2, Pxdc1, Ighv8-2, Oxsm, Ubxn1,
Or8s2, Nodal, Jmjd7, Snx10, M1ap, Crhr2, Il24, Pias1, Scyl3, Cc2d1a, Cadm4, Sncg, Net1, Rom1, Nt5dc1, Rpl39, H2-Q10, Nqo2, Vps35l, Fam89a, Zmynd10, Igfbp4, Msc, Rpl39l, Nek10,
Vcf1, Zbtb4, Dab2ip, Gm8108, Smbd1, Fkrp, Prnd, Dnase2a, Slc34a1, Moxd1, Lin7c, Vpreb1a, Slc35f3, Gm5134, Txndc2, B4gat1, Wdr54, Usp5, Fxyd5, Pcdhb6, Thnsl2, Lmna, Mtg2, Kmt2d, Eef1akmt2,
Shroom3, Mppe1, Dnmt1, Eomes, Ildr1, Ankrd53, Itgb1bp1, Get1, Mgmt, Prrt1, Hbegf, Ints4, Ranbp2, Zbtb46, Rpl29, Ephb2, Meltf, Gm28557, Rell2, Traf2, Slc34a3, Mroh8, Proser3, Loxl3, Slc71a2,
Vps52, Ppp2r5c, Hoxa6, Gdap2, Kdr, Pank3, Plpbp, Piezo2, Trim12c, Flot1, Chsy1, Gnpnat1, Panx1, Spaca1, Abcc5, Cdc25c, Terf2ip, Psmd4, Plcg2, Acat3, Lrrc24, Misp, Rbm12b1, Nme2, Ncbp2as2,
Lhx8, Adgra2, Cyld, Rrbp1, Sim1, Ctsk, Grk4, Aff2, Dpysl4, Gapdhs, Mterf1a, Ccdc18, Cep85l, Efcc1, Yipf2, Rrm1, Senp6, Utp15, Gm20661, Dnah14, Washc1, Adam28, Midn, Myo5a, Eva1a,
Zc3h3, Pik3c3, Chmp2a, Cmya5, Tom1, Dpp4, Hspb6, Sorl1, Twist1, Crtc3, Rfx1, Aarsd1, Klhl3, G6pdx, Grpel1, Cacul1, Fnip1, Gm42957, Krtap10-33, Cpt1c, Plvap, Rabep1, Chmp3, Xk, Tle2,
Lcn11, Neto1, Airim, Rassf8, Rnf185, Ppox, Rbms1, Aspdh, Rprd2, Kif20a, Smc1b, Mybbp1a, Gng4, Fhdc1, Eif3l, Rapgef2, Tmem163, Nfrkb, Cish, Mmp28, Gli1, S1pr5, Mc3r, Slc45a4, Chuk,
Pja1, Cd300lf, Mrpl12, Mettl5, Ptcd2, Zscan2, Ascl3, Tbc1d5, Nap1l4, Slc16a9, Ca13, Esrp1, Abhd16a, Tmem64, Atp6ap1, Got1, Ppp2r2a, Parp11, Clasrp, Rpa1, Ndufb11, Hnrnpr, Rsph3b, H1f8, Atp5po,
Ssc4d, Txndc15, Atrnl1, Mrpl35, Slco5a1, Nlgn1, Ppp1r14b, Cdc42ep5, Rasd2, Map4k3, Prdx1, Mrps25, Nid2, Tln1, Zfp566, Rab25, Sorcs2, Gga2, Hoxc6, Dcun1d1, Ccdc172, Fbxo30, Tmem219, Abhd2, Lmod1,
Zfp11, Mpl, Phb1, Slc60a1, Col16a1, Mtmr12, Fkbp2, Rps19bp1, Gm17720, Adprh, Pet100, Slc4a2, Cd3g, Arrdc1, Got2, Sh3bp2, Macroh2a1, Fhad1, Rnf19b, Cgn, Cnot2, Phxr2, Idh1, Nop56, Zfp764,
Cd276, Snx19, Rsbn1, Nectin2, R3hdm2, Spred2, Mrps15, Acan, N4bp2, Mapkapk2, Tnfsfm13, Scoc, Primpol, Trav12-1, Trim39, Kctd11, Pou3f1, Plppr5, Igf1, Tbx10, Hnrnpa0, Cstf2t, Mzb1, Son, Slc10a3,
Ccdc43, Ankhd1, Gpr108, Taf12, C5ar2, Gm28042, Cyfip1, Lrwd1, Arhgap8, Rfc4, Alox15, Calhm5, Setdb2, Frmd6, Cep250, Grik5, Fam135b, Gatb, Pigv, Svip, Efcab14, Hnrnpm, Papln, Or10p22, Spdye4b,
Coq8b, Ryr3, Sh3bgrl3, Aebp2, Gipc3, Aplp2, Slc25a10, Arhgap23, Pop1, Plac8l1, Slc44a1, Tpra1, Pcsk6, Or1d2, Ddit4l, Dyrk4, Zfp446, Aldh18a1, Pth1r, Adamts9, Cdkl5, Klhdc4, Srp19, Ccm2, Recql4,
Ptpre, Septin14, Rnf123, Slc30a6, Mov10, Gm9821, Mia3, Hcn3, Ctc1, Notch4, Mterf3, Pcdhgb1, Ocel1, Dipk2a, Fam89b, Thumpd3, Fsip1, Gm20683, Tmem11, Apela, Ift122, Ddx50, Mtch2, Ccdc17, Rab39a,
Rbm24, 1810010H24Rik, Zfp275, Krtap5-5, Eps8l3, Ebf2, Irak3, Xiap, Myo1h, Wdr76, Ube2l3, Cdh13, Acad10, Gm11037, Peg12, Drc1, Prr15, Mageh1, Ube2t, Th, Hagh, Poc1a, Nudt17, Grifin, Rad52,
Zkscan3, Klf3, Cntnap2, Fancf, Coq8a, Chchd5, Lactb, Rhob, Tsc1, Tmem59l, Tmed4, Zeb2, Aim2, Mpv17l, Sclt1, Rnf41, Ckap2l, Kcns1, Irf2bpl, Stil, Arl14epl, Vps51, Gpt, Tfb1m, Tom1l1,
4933427D14Rik, Dnajb5, Palmd, Syt5, Ston2, Gpr25, Ccdc88b, Cbln1, Washc4, Lxn, Alas1, Brpf1, Clpp, Coa8, Ssr1, Ppp2r1a, Cdk20, Wdr48, Rtcb, Zdhhc2, Pcdhga8, Exosc7, Gm10961, Nr1h2, Klhl24,
D3Ertd751e, Slc5a6, Slc38a9, Atg4b, Cyb5r4, Gm973, Krt83, Zfp787, Gramd2b, Parp9, Chkb, Upk3a, Lrrc8b, Dcxr, B3gnt6, Krtap12-23, Zfand5, Pgam2, Crcp, Rhbdd2, Echdc2, Pdcd4, Pigm, Hbp1, Ccdc177,
Slc35b3, Usp24, Mme, Zfp687, Ankrd35, Itgb1bp2, I0C0044D17Rik, Kirrel1, Top2a, Ino80b, Dgkq, Siglecg, Skor2, Psph, Asb14, Fkbp8, Lcmt1, Tmem274, Nup153, Syndig1l, Angptl6, Insr, Pkm, Ttc9c, Hip1,
Ankrd17, Sell, Pde6d, Mpp2, Gm17490, Me1, Atp2b1, Atp9b, Pik3ap1, Atp11a, Mrpl40, Mybpc2, Cstf1, Cnnm4, Zfp65, Fndc7, Sdhb, Trdmt1, Nipal3, Sned1, Pgr15l, Defb21, Mrps5, Bglap3, Plekha2,
Psmb6, Clcc1, Dnajb14, Cd209g, Atp5mc2, Rnf216, Kif2c, Trpd52l3, Arl14ep, Setd6, Lims2, Stox1, Igtp, Timeless, Rdx, Rnf157, Siral2, Inpp4a, Slc39a4, Glud1, Fibp, Focad, Pigyl, Kctd13, Spred1,
Hddc3, Sapcd1, Tmbim6, Rnf138, Kat6a, Cog1, Gm10295, Timm22, Ddx21, Btbd17, Zic5, Cnep1r1, Dhtkd1, Calcr, Klk1, Galc, Bmp1, Aspm, Robo4, Kctd21, Ttc22, Coro2b, Tcn2, Hsph1, Acadvl,
Sp1, Cfap410, Cspg4b, Polr1b, Yod1, Dnajc5g, Gpx8, Pros1, Ubap2, Mllt10, Arap3, Samd10, Cacnb3, 1700028J19Rik, Pramel12, Rccd1, Xirp1, Fcgr2b, Bacc1, Slc43a1, Nalf2, Ddi2, Fndc11, Ikzf4, Rb1,
Mpst, Nkx2-9, Msto1, Spsb4, Cnn2, Tmem50b, Plp2, Eddm13, Mtnd1, Lmtk2, Cdca7l, Alkbh6, Ccdc51, Lrrc74b, Lamtor1, Nav1, Ccn6, Actn1, Dlg4, Ctsh, AA474408, Gpr39, Upp1, Six5, Got1l1,
Dusp11, Racgap1, Spindoc, Dbil5, Klhl26, Ddx17, Ddb2, Gtf3c1, Ankmy1, Arf3, Trnt1, Olfm2, Hapln2, Map3k15, Rbm20, Pigx, Septin3, Timm17b, Ell, Pex11g, Endov, Tnfaip6, Xkrx, Tmbim1, Trim68,
Cldn34c1, Gja4, Shoc2, Elmo3, Npffr2, Stk17b, Ercc1, Phax, Dna2, Arhgap39, Eif5a2, Snx20, Zfp354c, Mmp23, Apoe, Thra, Ms4a13, Ccnyl1, Tgtp2, Marveld2, Ccdc40, Tnk1, Slc6a6, Bltp3a, Camk2g,
Gm20503, Aox4, Bmpr2, Sctr, Pax4, Liph, Dhx15, Mipep, Fgfr1op2, Hycc2, Orc6, Calml4, Acer1, Spag11, Hs6st1, Pard3, Arc, Sytl4, Eif2s3x, Prr30, Rbl2, Nxph1, Ubqln1, Togaram2, Cbfa2t3,
Rtl4, Agbl5, Med25, Mmp14, Nfil3, Prpf31, Krtap10-31, Slc35b2, Trpc5, Cimip5, Pgbd1, Arhgef1, Hdac11, Cacna2d3, Nexmif, Gsk3b, Arid1a, Stbd1, Rtp4, Edem2, Gtf2e1, Dusp5, Mis18a, Fbxo43, Cobl,
Cox18, Ecel1, Usp21, Tsr3, Arsi, Mrs2, Abitram, Ldlrap1, Brd9, Inha, Kif23, Ttc5, Kcnj3, Txndc17, Rnf7l, Zp1, Cramp1, Mif4gd, Ankrd66, Atxn2l, Rps24, Ndc1, Cebpd, Tbc1d20, Kmt5c,
Fh1, Bcl6b, Lrmda, Rtn4, Setbp1, Zfp784, Rex1bd, Ddx39b, Akap9, Uxt, Zfp57, Ncoa4, Spon2, Unkl, Sec24a, Sh3gl1, Txnl1, Nkain1, Mrps21, Zfp286, Xrcc1, Dlec1, Wdr43, Pde7b, Pcdh11x,
Gale, Etv1, Abcb8, Lce3c, Rhpn1, Tpm1, Spp2, Prrc2b, Clip1, Slc7a14, Rasl11a, Ndufb4, Haus7, Spryd7, Chst5, Lyst, Gm5627, Usp30, Mrpl51, Tomm5, Iffo1, Cryz, Cwf19l2, Psd, Tuba1c,
Uba2, Plscr4, Deaf1, Taf7l2, Endod1, Naa60, Rplp1, Mrpl41, Sod3, Ulk1, Pcf11, Gda, Myrip, Sertad3, Ciart, Bbs9, Arid3a, Mprip, C130050O18Rik, Thsd1, Flt3, Apobr, Pou5f2, Rflna, Tmx2,
Capn10, Krtap10-4, Tubb4a, Amph, Misp3, Serp2, Galnt7, Notch3, Asnsd1, Slc51a, Zc3h4, Gtf2ird1, Vrk1, Itm2b, Zranb3, Spta1, Defb19, Brca1, Thbs2, Rin3, Medag, Dnajb13, Rpl4, Mus81, 1810024B03Rik,
Dnah5, Armcx4, H2-D1, Smad1, Zfp128, Arhgap25, Cyp2b10, Ttc27, Tmem65, Sack1f, Tmem203, Lamc3, Ccdc13, Gls2, Wdr44, Iqcg, Tusc1, Rgs19, Slc6a16, Slc35b4, Naa50, Cdh11, Socs4, Myo9a, Apbb3,
Dnai3, Tlr13, St6galnac5, Pnrc2, Nosip, Ythdc2, Fer1l5, Ulk4, Rxra, Tmem82, Hykk, Lhfpl7, Myo1a, Olfm3, Sptan1, Ptger3, Map4k5, Or2at4, Jkamp, Ehmt1, Atp8b3, Jade3, Taf5, Pou5f1, Cdc5l,
Tapbp, 1810049J17Rik, Pigr, Castor2, Cd248, Bahcc1, Cyb5r2, Nme4, Tnfrsf1b, S100a14, Clcnka, Atg4d, Mybl2, Tgm2, Ppid, Frmd3, Upk2, Kifc3, Pla2g2c, Zfp397, Oxr1, Rras2, Phgdh, Ssr3, Taf1b,
Stx16, Aldh1l2, Ttc7, Hivep3, Gaa, Psma4, Zfp324, Matcap1, Cdkl3, Ensa, Cpn1, Eif5a, Emilin3, Slc35e3, Edf1, Efcab5, Il13, Wdr45, Abcb1a, Eif3a, Gm10645, Gm20479, Sall3, Ift56, Krtap20-22,
Trp73, Ubac1, Kdsr, Gca, Zbed6, Slc6a3, Agfg2, Pou6f2, Fus, Caprin2, Traj39, Zap70, Defb29, Ankk1, Tmem191, Hcfc1, Slc60a2b, Taar5, Plppr2, Fer1l4, Gata4, Dock9, H60b, Rasgef1b, Exosc1,
Cdkn1b, Golm1, Ist1, Isoc2a, Abce1, Plxdc2, Cdh16, Rars1, Sidt1, Luc7l3, L1cam, Hdgfl1, Smarcc1, Wdr5, Ebna1bp2, Usp49, Kif19b, Syn1, Spn, Sfxn2, Arhgap30, Lpo, Bhlhe40, Ascc3, F3,
Dym, Cyb5rl, Mrps24, Tmprss6, Hspe1, Dmd, Nudt9, Foxo3, Ttc13, Tmem266, Grb14, Plxnb2, Cul4b, Irx6, Zswim3, Ppp4r3b, Paqr6, H2bc9, Mrpl58, Dcdc2b, Scnn1b, Srp72, Acp3, Iglc1, Mpo,
Tceal7, 2310022A10Rik, Cog3, Rbm17, Lrrc37, Slc48a1, Itpa, 1700010I14Rik, Stx2, Coro1c, Spata24, Wdr47, Gba1, Elfn2, Yju2b, Galnt11, Taar1, Dgkz, Tubgcp4, Snrnp200, Sat1, Rpl36, Trpv1, Ube2d2a, Dnali1,
Gm6034, Efhc2, Sp4, Nphs1, Mfap2, Slc45a1, Larp4, Polr1e, Icam1, Slc16a10, Impdh2, U2af1, Nfkbia, Grn, Lrrc55, Calu, Ddx49, Chtf8, Appbp2, Bend7, Dut, Dbp, Krt1, Pus10, Sys1,
Dnaja1, Mast3, Gdpd1, Wnt1, Il17rc, Casp8ap2, Gpr4, Ccs, Tnnt1, Psma7, Foxh1, Olfm4, Scgb1b30, Larp6, Spg7, Acaca, Mtnr1a, Limd2, Dclk2, Mb, Nrbp2, Cfap20dc, Slc35a4, Gdpd4, Srrm2,
Krt72, Psme2, Itgb5, Nsd2, Gcnt2, Ap1s2, Alg6, Moap1, Gm4792, Mtif3, Runx2, Neto2, Igf2bp1, Aoc2, Dcun1d3, Heg1, Zswim2, Mmp11, Galnt16, Frmd4a, Myo7b, Jmjd4, Ptp4a1, Spsb2, Fubp1,
Stradb, Metap2, Ccdc183, Eepd1, Ccdc86, Plbd1, Psma8, Polr2m, Atp5pb, Ankrd45, Arid5a, Ap5b1, Abcg4, Sst, Kat5, Garnl3, Trib1, Otp, Tceal6, Ostc, Svbp, Tek, Derpc, Csk, D430041D05Rik,
Nup155, Fut1, Zfp524, Rbp1, CN725425, Irf2bp2, Bloc1s5, Klhl38, Pfn2, Crebrf, Chadl, Art3, Slc7a7, Gm94, Rab22a, Nipal4, Hmx1, Ttc12, Ldb1, Gjd2, Hspbap1, Gdpd3, Ruvbl1, Cavin2, Edn1,
Rai2, Tsen54, Dcp1b, Efhb, Mbd4, Nmt2, Prkcsh, Dnmbp, Ndufaf1, Lrrc58, Socs2, Sfta2, Tnks2, Gm5148, Tle3, H2bc12, Pdgfrb, Tspyl1, Lrp1, Arfgef1, Rab3c, Dusp4, Zfp30, Ffar2, Tbx18,
Tmem167, Paqr9, Hnf4a, Zscan20, Kctd18, Slc49a4, Fam186a, Chd8, Fbxo7, Nfya, Pigk, Cyp4f18, Mcrs1, Mrpl17, Galnt3, Gm20715, Clec16a, Glis1, Zdhhc3, Axdnd1, P2ry14, Aqp9, Hdac1, Rbm39, Tlr9,
Tcf7l2, Siva1, Gm15128, B4galt2, 1700069L16Rik, Nxnl2, Scd3, Thtpa, Spc25, Rbmx, Elapor2, Panx3, Peg10, Atp5f1a, Sh3tc2, Cxcl11, Mindy3, Ets2, Rnf24, Klk1b27, Fbxo32, Supt6, Gtpbp4, Traf5, Rpl31,
Plet1, Exd2, Calcrl, Zdhhc6, Fkbp7, Supt4a, Vangl2, Il20ra, Depdc5, Slc29a4, Pcsk1n, Utp14a, Nme7, Trpt1, Astn1, Akr1b1, Smarcd2, Gprc5c, Med28, Ank2, Tomm70a, Ttbk1, Gimap5, Aste1, Kat7,
Smg8, Slc40a1, Nprl3, Rnf141, Il17c, Fbxw7, Ccl17, Htr1b, 4930469K13Rik, Ssc5d, Islr2, Aimp2, Zfp692, Gstp3, Cmtm4, Poglut3, Pebp1, Hspa1l, Gpr6, Frg2f1, Birc7, Figla, Stat5b, Ecm1, Scly,
Smarcad1, Rxfp4, Col2a1, Zbtb11, Fbxo21, Pvalb, Fnbp1l, Ecscr, Garre1, Baz2a, Ptp4a2, Rpe, Wnt9b, Cnga3, Rpl23a, Fam219a, Kcnmb3, Tmem132e, Maob, Taf9, Chrnb1, Scaper, Sirt6, Ezh1, Zranb1,
Ap5s1, St3gal6, Lpar2, Rras, Prdm9, Prdx4, Insm2, Kcng4, Rnf170, Pafah1b2, Aff1, Scn4a, Elovl7, Poc5, Zfp568, Mbd3, Gpt2, Abca15, Serhl, Epb41, Prrg4, Tmem131l, Marf1, Chpt1, Tctn1,
Sorbs1, Fastkd3, Polm, Wasf3, Slfn9, St3gal2, Plac1, Pygl, Hypk, Zfand2b, Gm5617, Hoxc10, Slc25a29, Rtp2, Ccl25, Gls, Lrriq3, Stambp, Magoh, Ranbp1, Cnot6l, Apmap, Brdt, Fchsd1, Gm15557,
Hccs, Zpbp2, Smok2b, Gprin1, Ube2u, Pkn3, Spg21, Inip, Adra1b, Prr13, Mrpl10, Ccdc184, Canx, Tox2, Kcnk1, Ppt1, Fos, Pkhd1l1, Ssu72, Irf3, Slamf8, Npm1, Nsmce4a, Atf1, Sohlh2,
Nmrk1, Gsg1l2, Ran, Arhgap26, Cluh, Adam23, Ndufv2, Sec11a, Aatk, Bysl, Mtfr1l, St7, Atg4a-ps, Tcf3, Utp20, Insc, Serpinb6d, Snd1, Shoc1, Anxa3, Ube2q1, Aacs, Krt88, Swt1, Arhgap32,
Bri3bp, Acvr2a, Slc16a4, Ggt6, Ipo7, Vps37b, Kremen1, AU015836, Gpr135, Adtrp, Dgkb, Ino80c, Npas2, Rpp14, Xkr7, Resf1, Tchh, Stat6, Nptx2, Ccng2, Ddx23, Cacna1b, Fam43a, Crlf1, Pcdha12,
Smap2, Gpr162, Mtrex, Dennd4b, Gm37240, Ehf, Tlx3, Aldh1a3, Zbtb6, Zswim1, Ift140, Sms, Eya1, Bphl, Khdrbs1, Nfic, Cnr1, Skp1, Pcdhga11, Edc4, Sar1b, Sp3, Mypn, Mslnl, Eya3,
Ptf1a, Pals2, Exosc8, Fam135a, Mmgt2, Matn2, BC048562, Eif2s1, Vasn, Nrtn, Il11ra1, Tmem210, Prr15l, E2f4, Rhcg, Celf6, Prdx6, Poln, Itch, Tnks, Pbx4, Rgs9, Nt5c2, Asic4, Poldip3,
Vwce, Shank1, AW551984, Dok6, Tstd1, Uck1, Gfra4, Las1l, H2ac10, Ipo4, Ces2f, Slc6a1, Ermp1, Tmco1, Eid1, Mafa, Rab11fip5, Doc2a, Rab39b, Tbcb, Hsd17b6, Shq1, Ehd4, Rnf103, Atp6v1g1,
Prkd1, Pdlim7, Rnaseh2a, Acvrl1, Ccer2, Calml3, Tbp, Tab2, Mms19, Mettl15, Cacna1g, Mmadhc, Tigd2, Iqgap3, Sectm1b, Snx11, Ccin, Dkk3, Vps25, Anln, Zfp808, Ctnnbip1, Layn, Rpl5, Nr3c2,
Muc21, Ptprb, Usp25, Pcgf6, Ankrd52, Pnp, Ywhae, Calr, Tnfrsf11b, Ccdc88c, Epdr1, Rrad, Dync1li1, N4bp2l2, Mbtps1, 1700020N01Rik, Gm10032, Mta2, Smc1a, Arid2, Col10a1, Nkain3, Oxnad1, Lhx4, Kdm6b,
Vgll2, Ephb3, Shld1, 2610318N02Rik, C3, Nptn, Nedd8, Enpp4, Slco4a1, Sardh, Enpp6, Wdfy2, Barx2, Trpc7, Capns1, Ntsr2, Brcc3, Cox11, Med19, Ngrn, Cyth1, Ahctf1, Tubd1, Kazald1, Tbcd
